GO term: oxidoreductase activity, acting on paired donors, with oxidation of a pair of donors resulting in the reduction of molecular oxygen to two molecules of water
Species: Candida tropicalis MYA-3404
Database: Gene Ontology annotations
Description: Catalysis of an oxidation-reduction (redox) reaction in which hydrogen or electrons are transferred from each of two donors, and molecular oxygen is reduced to two molecules of water.
Identifier: GO:0016717
Parent terms: is a oxidoreductase activity, acting on paired donors, with incorporation or reduction of molecular oxygen
Child terms with annotated genes: acyl-CoA desaturase activity (2); acyl-lipid Delta(12)-acetylenase activity (1); sterol desaturase activity (1)
Aspect: molecular function
Evidence codes: IEA electronic annotation

Genes annotated directly: enables, IEA (4):
FAD3, OLE1, OLE2, SLD1

Further genes annotated to more specific terms (2):
FAD2, ERG3
